Disease: auriculocondylar syndrome 4
Species: Homo sapiens
Database: GenCC gene-disease validity submissions
Identifier: MONDO:0957543

Genes (1):
- HDAC9 (histone deacetylase 9): limited (autosomal dominant, Ambry Genetics)
